microRNA set: negative regulation of peptidyl-tyrosine phosphorylation (GO:0050732)
Species: Rattus norvegicus
Database: miEAA, GO Annotations indirect mature

microRNAs (7):
- rno-miR-200c-5p
- rno-miR-206-3p
- rno-miR-125b-5p
- rno-miR-1-3p
- rno-miR-200b-5p
- rno-miR-320-3p
- rno-miR-200a-5p
